# morphogenesis of an epithelial sheet (GO:0002011)

Organism: Homo sapiens
Source: miEAA, GO Annotations indirect mature

microRNAs (158):
hsa-miR-665, hsa-miR-520e-3p, hsa-miR-551b-5p, hsa-miR-3619-5p, hsa-miR-7-5p, hsa-miR-6074, hsa-miR-374a-5p, hsa-miR-454-3p, hsa-miR-125a-5p, hsa-miR-3155b, hsa-miR-8485, hsa-miR-15b-5p, hsa-miR-519c-3p, hsa-miR-373-5p, hsa-miR-335-5p, hsa-miR-192-5p, hsa-miR-520b-3p, hsa-miR-646, hsa-miR-548av-5p, hsa-miR-301b-3p, hsa-miR-1468-3p, hsa-miR-20a-5p, hsa-miR-17-5p, hsa-miR-3929, hsa-miR-1-3p,
hsa-miR-548e-3p, hsa-miR-4432, hsa-miR-3666, hsa-miR-214-3p, hsa-miR-3616-3p, hsa-miR-374b-5p, hsa-miR-30e-5p, hsa-miR-101-3p, hsa-miR-302d-3p, hsa-miR-4295, hsa-miR-4721, hsa-miR-20b-5p, hsa-miR-6838-5p, hsa-miR-1226-5p, hsa-miR-3613-3p, hsa-miR-548x-5p, hsa-miR-375-3p, hsa-miR-128-3p, hsa-miR-4639-5p, hsa-miR-124-3p, hsa-miR-548aj-5p, hsa-miR-548f-5p, hsa-miR-19b-3p, hsa-miR-4512, hsa-miR-4517,
hsa-miR-103a-3p, hsa-miR-16-5p, hsa-miR-3646, hsa-miR-497-5p, hsa-miR-3065-5p, hsa-miR-3185, hsa-miR-3658, hsa-miR-6134, hsa-miR-106a-5p, hsa-miR-15a-5p, hsa-miR-499a-5p, hsa-miR-3143, hsa-miR-548f-3p, hsa-miR-5003-3p, hsa-miR-301a-3p, hsa-miR-340-5p, hsa-miR-208a-3p, hsa-miR-34a-3p, hsa-miR-494-3p, hsa-miR-3200-3p, hsa-miR-545-3p, hsa-miR-421, hsa-miR-30c-5p, hsa-miR-93-5p, hsa-miR-548a-3p,
hsa-miR-548g-5p, hsa-miR-8063, hsa-miR-106b-5p, hsa-miR-6079, hsa-miR-761, hsa-miR-6727-3p, hsa-miR-330-3p, hsa-miR-3908, hsa-miR-195-5p, hsa-miR-3192-3p, hsa-miR-519a-3p, hsa-miR-127-5p, hsa-miR-130b-3p, hsa-miR-107, hsa-miR-519d-3p, hsa-miR-519b-3p, hsa-miR-130a-3p, hsa-miR-6890-3p, hsa-miR-520d-3p, hsa-miR-922, hsa-miR-302a-3p, hsa-miR-155-5p, hsa-miR-30a-5p, hsa-miR-93-3p, hsa-miR-6828-5p,
hsa-miR-19a-3p, hsa-miR-302e, hsa-miR-373-3p, hsa-miR-8087, hsa-miR-22-3p, hsa-miR-548az-5p, hsa-miR-671-5p, hsa-miR-8054, hsa-miR-181d-5p, hsa-miR-484, hsa-miR-30d-5p, hsa-miR-302c-5p, hsa-miR-7160-5p, hsa-miR-548ar-3p, hsa-miR-181b-5p, hsa-miR-510-3p, hsa-miR-548az-3p, hsa-miR-181a-5p, hsa-miR-377-3p, hsa-miR-181c-5p, hsa-miR-1252-3p, hsa-miR-208b-3p, hsa-miR-4769-3p, hsa-miR-4762-3p, hsa-miR-4698,
hsa-miR-548aw, hsa-miR-616-5p, hsa-miR-3155a, hsa-miR-302b-3p, hsa-miR-32-5p, hsa-miR-21-5p, hsa-miR-520a-3p, hsa-miR-4722-3p, hsa-miR-4291, hsa-miR-5582-3p, hsa-miR-371b-5p, hsa-miR-548t-5p, hsa-miR-372-3p, hsa-miR-7162-3p, hsa-miR-424-5p, hsa-miR-199a-5p, hsa-miR-543, hsa-miR-7854-3p, hsa-miR-5683, hsa-miR-4786-3p, hsa-miR-520c-3p, hsa-miR-6817-5p, hsa-miR-30b-5p, hsa-miR-526b-3p, hsa-miR-302c-3p,
hsa-miR-548k, hsa-miR-3190-3p, hsa-miR-4478, hsa-miR-148a-3p, hsa-miR-142-3p, hsa-miR-6813-3p, hsa-miR-3151-3p, hsa-miR-3617-3p
